Organism: Homo sapiens
Source: Harmonizome dataset Phosphosite Textmining Biological Term Annotations
Set type: biological term
Association: protein-biological term associations by occurrence of biological term in abstracts of publications describing phosphosite on protein
Measurement: association by text-mining

Genes (196):
ABI1 ADORA3 AKT1 ALDOC ALOX5 ANXA2 APEX1 ARNT ASIC1 ATF1 ATP1A1 ATP2A1 BAIAP2 BCL2 BEST1 BIRC5 BRAF BTK BUB1B CACNA1B CAD CALD1 CAMK2A CAMK2B CAMK4
CAPN2 CARM1 CAVIN1 CBL CD3G CDC37 CDK1 CDK2 CDK5 CDKN1B CFL1 CFTR CHUK CKAP4 CREB1 CSF3R CSNK2B CSPG4 CTTN DCK DGKG DLG4 DNM1 DNPH1 DPYSL2
DRD1 DUSP9 DYNLL1 EIF4EBP1 ELK1 EN2 EPHB2 ERBB4 ERF ESR1 F9 FXYD1 G3BP1 GABRG2 GAD1 GAD2 GATA1 GJA1 GPI GRIA1 GRIA2 GRIA4 GRIK2 GRIN1 GRIN2A
GRIN2B GRM2 GRM5 GSK3A GSK3B H3-3B HDAC1 HHEX HMGB1 HSP90AB1 HSPA5 IGFBP1 IKBKB IKBKG IQGAP1 IRAK4 ITGB2 ITPR1 JAK2 JDP2 JUN KCNA4 KDR KIR3DL1 LCK
LEPR LGALS3 LIMK1 LRP1 LRRC4C MAP2 MAP2K1 MAP2K4 MAP3K1 MAP3K11 MAP4 MAPK1 MAPK14 MAPK3 MAPK8 MAPKAPK2 MAPT MARK2 MAX MEF2A MEF2D MITF MMP14 MOS MPZ
MSN MYB NEFH NEFM NET1 NOS1 NOX5 NPR1 NPR2 NTRK1 NTRK2 OPRM1 OXSR1 PA2G4 PAK4 PAX6 PDPK1 PDX1 PELP1 PER2 PIN4 PLAU PLIN1 PPP1R14A PPP1R1A
PPP1R1B PRKCA PRKCD PRKCI PRKCZ PRKD1 PRL PTK2 PTPN5 RARA RASSF1 RB1 RET RHO RIMS1 RPS6 RPS6KA3 RPS6KB1 RUNX1 RUNX2 RUNX3 SAMHD1 SCN2A SH2D3C SLC12A2
SLC18A3 SLC1A2 SLC1A6 SLC9A1 SMAD2 SNAP25 STK39 SYN1 TESK1 TH TIAM1 TLE1 TLX1 TNNI3 TNNT2 TOB1 TP53 TRIP6 TTN VIL1 VIPR1

Set: glutamic
